A band
Homo sapiens, miEAA, miRPathDB GO Cellular component mature

microRNAs (3):
- hsa-miR-1179
- hsa-miR-1301-3p
- hsa-miR-615-3p
